Organism: Danio rerio
Source: Alliance of Genome Resources curated wild-type expression
Aspect: zebrafish anatomy
Further genes annotated only to more specific terms: 943

Genes expressed here (333):
- abca12: (Pharyngula:High-pec, RNA in situ); (Pharyngula:Prim-15, RNA in situ); 2 more
- acss1: (Segmentation:26+ somites, RNA in situ); (Segmentation:20-25 somites, RNA in situ); 3 more
- adka: (Pharyngula:High-pec, RNA in situ); (Hatching:Long-pec, RNA in situ)
- agr1: (Hatching:Long-pec, RNA in situ) PMID:25630240
- agr2: (Larval:Day 5, RNA in situ); (Larval:Day 5, RNA in situ) PMID:17175205; 5 more
- alcamb (activated leukocyte cell adhesion molecule b): (Pharyngula:Prim-25, RNA in situ); (Larval:Protruding-mouth, RNA in situ); 1 more
- aldh3b1: (Pharyngula:Prim-25, RNA in situ); (Pharyngula:Prim-5, RNA in situ); 5 more
- alox12: (Pharyngula:High-pec, RNA in situ); (Hatching:Long-pec, RNA in situ); 2 more
- ampd3b: (Hatching:Long-pec, RNA in situ); (Pharyngula:High-pec, RNA in situ)
- ankef1a: (Larval:Day 4, RNA in situ) PMID:31520739; (Larval:Day 5, RNA in situ) PMID:31520739
- ankef1b: (Larval:Day 5, RNA in situ) PMID:31520739; (Larval:Day 4, RNA in situ) PMID:31520739
- anos1a: (Larval:Day 4, RNA in situ) PMID:10585565
- anxa11b: (Hatching:Long-pec, RNA in situ); (Pharyngula:High-pec, RNA in situ)
- anxa2a: (Pharyngula:High-pec, RNA in situ); (Hatching:Long-pec, RNA in situ)
- apoeb: (Hatching:Long-pec, RNA in situ) PMID:25633982; (Larval:Protruding-mouth, RNA in situ) PMID:25633982; 2 more
- aqp3a: (Pharyngula:Prim-25, RNA in situ); (Hatching:Long-pec, RNA in situ); 3 more
- arhgef7b: (Pharyngula:High-pec, RNA in situ); (Hatching:Long-pec, RNA in situ)
- ascl1a: (Hatching:Pec-fin, RNA in situ) PMID:21791527
- atp2a1: (Pharyngula:Prim-25, RNA in situ)
- baiap2l1a: (Hatching:Long-pec, RNA in situ); (Pharyngula:High-pec, RNA in situ)
- bcam: (Pharyngula:High-pec, RNA in situ); (Hatching:Long-pec, RNA in situ)
- bmp2b: (Hatching:Long-pec, RNA in situ) PMID:29353058
- bmp4: (Hatching:Long-pec, RNA in situ) PMID:29353058
- bmp6: (Pharyngula:Prim-15, RNA in situ); (Pharyngula:Prim-25, RNA in situ); 2 more
- bmp7b: (Pharyngula:High-pec, RNA in situ) PMID:18602348; (Hatching:Long-pec, RNA in situ) PMID:18602348
- brd2a: (Hatching:Pec-fin, RNA in situ) PMID:18402692
- brd2b: (Hatching:Pec-fin, RNA in situ) PMID:18402692
- btr30: (Pharyngula:High-pec, RNA in situ); (Hatching:Long-pec, RNA in situ); 2 more
- calr3b: (Hatching:Long-pec, RNA in situ); (Pharyngula:High-pec, RNA in situ)
- capn2b: (Pharyngula:High-pec, RNA in situ); (Hatching:Long-pec, RNA in situ); 1 more
- capn2l: (Pharyngula:Prim-15, RNA in situ); (Pharyngula:Prim-25, RNA in situ)
- capn9: (Segmentation:26+ somites, RNA in situ); (Pharyngula:Prim-25, RNA in situ); 5 more
- capns1a: (Pharyngula:Prim-15, RNA in situ); (Pharyngula:High-pec, RNA in situ); 3 more
- capns1b: (Hatching:Long-pec, RNA in situ) PMID:18265014
- cars1: (Hatching:Long-pec, RNA in situ); (Pharyngula:High-pec, RNA in situ)
- cart3: (Larval:Protruding-mouth, RNA in situ) PMID:22700585
- cast: (Pharyngula:Prim-15, RNA in situ); (Hatching:Long-pec, RNA in situ) PMID:18265014; 3 more
- cav3: (Larval:Day 5, RNA in situ)
- ccl25b: (Larval:Day 5, RNA in situ) PMID:22842207
- ccn2a: (Larval:Protruding-mouth, RNA in situ)
- cd151l: (Hatching:Long-pec, RNA in situ); (Pharyngula:High-pec, RNA in situ); 2 more
- cd63: (Larval:Day 5, RNA in situ)
- cd9b: (Hatching:Long-pec, RNA in situ); (Pharyngula:High-pec, RNA in situ)
- cdc25b: (Pharyngula:High-pec, RNA in situ); (Hatching:Long-pec, RNA in situ)
- cdk5rap3: (Larval:Day 4, RNA in situ) PMID:21523853; (Larval:Protruding-mouth, RNA in situ) PMID:21523853; 1 more
- cdkn1a (cyclin dependent kinase inhibitor 1A): (Larval:Protruding-mouth, RNA in situ) PMID:16322560
- cebpd: (Hatching:Long-pec, RNA in situ); (Pharyngula:High-pec, RNA in situ)
- cfl1l: (Hatching:Long-pec, RNA in situ); (Pharyngula:High-pec, RNA in situ)
- cgnb: (Pharyngula:Prim-15, RNA in situ); (Pharyngula:Prim-25, RNA in situ)
- chd7: (Hatching:Long-pec, RNA in situ) PMID:29353058; (Larval:Day 4, RNA in situ) PMID:29353058; 1 more
- churc1: (Larval:Day 4, RNA in situ) PMID:17521969
- cki: (Pharyngula:High-pec, RNA in situ); (Hatching:Long-pec, RNA in situ)
- cldn7b: (Pharyngula:Prim-15, RNA in situ); (Hatching:Long-pec, RNA in situ); 2 more
- cldn8.2: (Segmentation:26+ somites, RNA in situ); (Hatching:Long-pec, RNA in situ); 5 more
- cldnb: (Pharyngula:High-pec, RNA in situ); (Hatching:Long-pec, RNA in situ)
- cldne: (Pharyngula:Prim-15, RNA in situ); (Segmentation:20-25 somites, RNA in situ); 7 more
- cldnf: (Hatching:Long-pec, RNA in situ); (Pharyngula:High-pec, RNA in situ)
- cldni (claudin i): (Larval:Day 5, RNA in situ); (Pharyngula:Prim-15, RNA in situ); 3 more
- cnr1: (Pharyngula:Prim-25, RNA in situ) PMID:22700585
- col15a1b (collagen, type XV, alpha 1b): (Pharyngula:Prim-15, RNA in situ); (Hatching:Long-pec, RNA in situ); 2 more
- col18a1a: (Pharyngula:High-pec, RNA in situ); (Hatching:Long-pec, RNA in situ)
- col7a1l: (Pharyngula:High-pec, RNA in situ); (Hatching:Long-pec, RNA in situ)
- cpsf6: (Larval:Protruding-mouth, RNA in situ)
- crispld2: (Hatching:Long-pec, immunohistochemistry) PMID:26297922
- cst14a.2 (cystatin 14a, tandem duplicate 2): (Pharyngula:High-pec, RNA in situ); (Hatching:Long-pec, RNA in situ)
- cyp1a: (Hatching:Long-pec, RNA in situ) PMID:12151636; (Larval:Day 5, RNA in situ) PMID:12151636
- cyp3c1: (Larval:Day 5, RNA in situ) PMID:16414346
- dapl1b.1: (Pharyngula:High-pec, RNA in situ); (Hatching:Long-pec, RNA in situ)
- dhrs13a.2 (dehydrogenase/reductase 13a, tandem duplicate 2): (Pharyngula:Prim-15, RNA in situ); (Hatching:Long-pec, RNA in situ); 2 more
- dhrs13l1: (Pharyngula:High-pec, RNA in situ); (Hatching:Long-pec, RNA in situ)
- dio2 (iodothyronine deiodinase 2): (Hatching:Long-pec, RNA in situ) PMID:23603432
- disp1: (Hatching:Long-pec, RNA in situ) PMID:19948063
- dlb: (Hatching:Pec-fin, RNA in situ) PMID:21791527
- dlx2a: (Hatching:Long-pec, RNA in situ) PMID:15355794; (Segmentation:14-19 somites, RNA in situ) PMID:27545838; 2 more
- dlx3b: (Pharyngula:Prim-5, RNA in situ) PMID:20146251
- dnase1l4.1: (Hatching:Long-pec, RNA in situ); (Pharyngula:High-pec, RNA in situ)
- dnmt3bb.1: (Pharyngula:High-pec, RNA in situ); (Pharyngula:Prim-25, RNA in situ); 2 more
- dspa: (Pharyngula:High-pec, RNA in situ); (Hatching:Long-pec, RNA in situ); 2 more
- eda: (Hatching:Long-pec, RNA in situ) PMID:24821783
- eif4ebp3l: (Hatching:Long-pec, RNA in situ); (Pharyngula:High-pec, RNA in situ)
- elovl1a: (Hatching:Long-pec, RNA in situ); (Hatching:Long-pec, RNA in situ) PMID:27078170; 5 more
- elovl1b: (Larval:Protruding-mouth, RNA in situ) PMID:27078170; (Hatching:Long-pec, RNA in situ) PMID:27078170; 1 more
- elovl7a: (Hatching:Long-pec, RNA in situ); (Pharyngula:Prim-15, RNA in situ); 2 more
- elovl7b: (Pharyngula:Prim-25, RNA in situ); (Pharyngula:High-pec, RNA in situ); 3 more
- endouc (endonuclease, polyU-specific C): (Larval:Day 4, RNA in situ) PMID:28610924
- epas1b: (Larval:Protruding-mouth, RNA in situ); (Larval:Day 5, RNA in situ); 2 more
- epcam: (Pharyngula:Prim-15, RNA in situ); (Hatching:Long-pec, RNA in situ); 2 more
- ephb4a: (Hatching:Long-pec, RNA in situ); (Pharyngula:Prim-25, RNA in situ); 2 more
- eppk1: (Hatching:Long-pec, RNA in situ); (Pharyngula:High-pec, RNA in situ)
- esco2: (Larval:Day 4, RNA in situ) PMID:21637801
- esrp1: (Pharyngula:Prim-25, RNA in situ) PMID:29180615; (Hatching:Long-pec, RNA in situ) PMID:29180615
- esrp2: (Hatching:Long-pec, RNA in situ); (Hatching:Long-pec, RNA in situ) PMID:29180615; 2 more
- etv4: (Hatching:Pec-fin, RNA in situ) PMID:21791527
- evpla: (Pharyngula:Prim-25, RNA in situ); (Pharyngula:High-pec, RNA in situ); 2 more
- evplb: (Hatching:Long-pec, RNA in situ)
- ezrb: (Pharyngula:High-pec, RNA in situ); (Hatching:Long-pec, RNA in situ)
- f11r.1: (Larval:Day 5, RNA in situ); (Pharyngula:High-pec, RNA in situ); 1 more
- f2rl1.2: (Larval:Protruding-mouth, RNA in situ) PMID:21181945
- fa2h: (Pharyngula:High-pec, RNA in situ); (Hatching:Long-pec, RNA in situ)
- far1: (Pharyngula:High-pec, RNA in situ); (Pharyngula:Prim-15, RNA in situ); 2 more
- fgfr2: (Hatching:Long-pec, RNA in situ) PMID:19488987; (Larval:Protruding-mouth, RNA in situ) PMID:23850987; 1 more
- fgfr4: (Segmentation:14-19 somites, RNA in situ) PMID:27122171
- fgfrl1a: (Larval:Day 4, RNA in situ) PMID:18804112
- fgfrl1b: (Hatching:Long-pec, RNA in situ); (Pharyngula:High-pec, RNA in situ)
- fhl5: (Larval:Day 5, RNA in situ)
- fibinb: (Pharyngula:Prim-25, RNA in situ); (Pharyngula:Prim-15, RNA in situ); 2 more
- flt3: (Larval:Day 4, RNA in situ) PMID:24591202
- fmnl1a (formin like 1a): (Hatching:Long-pec, RNA in situ) PMID:23072729
- fmnl2b: (Hatching:Long-pec, RNA in situ) PMID:23072729
- fmnl3: (Hatching:Long-pec, RNA in situ) PMID:23072729
- foxa1: (Pharyngula:Prim-15, RNA in situ) PMID:21952238; (Pharyngula:Prim-25, RNA in situ) PMID:21952238; 4 more
- foxa2: (Pharyngula:Prim-5, RNA in situ) PMID:20146251; (Larval:Protruding-mouth, RNA in situ) PMID:25098637; 4 more
- foxa3: (Larval:Protruding-mouth, RNA in situ) PMID:21283739; (Larval:Protruding-mouth, RNA in situ) PMID:27222589; 1 more
- foxe1: (Larval:Protruding-mouth, RNA in situ) PMID:19488987
- frem3: (Pharyngula:High-pec, RNA in situ); (Hatching:Long-pec, RNA in situ)
- ftr82: (Hatching:Long-pec, RNA in situ); (Pharyngula:High-pec, RNA in situ); 1 more
- ftr83: (Pharyngula:Prim-15, RNA in situ); (Pharyngula:Prim-25, RNA in situ); 3 more
- fuca1.1: (Larval:Day 5, RNA in situ); (Hatching:Long-pec, RNA in situ); 1 more
- galnt6: (Hatching:Long-pec, RNA in situ); (Pharyngula:High-pec, RNA in situ)
- gata5: (Pharyngula:Prim-15, RNA in situ); (Pharyngula:Prim-25, RNA in situ); 3 more
- gbgt1l4: (Segmentation:20-25 somites, RNA in situ); (Pharyngula:Prim-5, RNA in situ); 5 more
- gdf5: (Larval:Protruding-mouth, RNA in situ) PMID:20201106
- ggcx (gamma-glutamyl carboxylase): (Hatching:Long-pec, RNA in situ); (Pharyngula:High-pec, RNA in situ)
- gjb3: (Hatching:Long-pec, RNA in situ); (Pharyngula:High-pec, RNA in situ)
- gli1: (Hatching:Long-pec, RNA in situ) PMID:27488927
- glud1a: (Pharyngula:High-pec, RNA in situ); (Hatching:Long-pec, RNA in situ)
- gna14: (Adult, RNA in situ) PMID:21452212
- gnaia: (Adult, RNA in situ) PMID:21452212
- gpa33a: (Hatching:Long-pec, RNA in situ); (Pharyngula:High-pec, RNA in situ)
- gpia: (Hatching:Pec-fin, RNA in situ) PMID:19166981
- gpr158a: (Pharyngula:Prim-25, RNA in situ); (Hatching:Long-pec, RNA in situ); 2 more
- gpt2: (Hatching:Long-pec, RNA in situ); (Pharyngula:High-pec, RNA in situ)
- grhl3: (Segmentation:26+ somites, RNA in situ); (Hatching:Long-pec, RNA in situ); 5 more
- grm6b: (Segmentation:20-25 somites, RNA in situ); (Segmentation:26+ somites, RNA in situ); 3 more
- gstp1.2: (Pharyngula:High-pec, RNA in situ); (Hatching:Long-pec, RNA in situ)
- gstt1a: (Pharyngula:Prim-25, RNA in situ); (Hatching:Long-pec, RNA in situ); 2 more
- hk2: (Pharyngula:High-pec, RNA in situ); (Hatching:Long-pec, RNA in situ)
- hlx1 (H2.0 like homeo box 1): (Pharyngula:Prim-15, RNA in situ); (Hatching:Long-pec, RNA in situ); 2 more
- hnrnpaba: (Larval:Protruding-mouth, RNA in situ)
- hsd11b2: (Hatching:Long-pec, RNA in situ); (Pharyngula:High-pec, RNA in situ)
- hsd17b12a: (Pharyngula:Prim-15, RNA in situ); (Hatching:Long-pec, RNA in situ); 5 more
- htr1aa: (Pharyngula:Prim-25, RNA in situ) PMID:27703173; (Hatching:Long-pec, RNA in situ) PMID:27703173; 1 more
- htr1ab: (Hatching:Long-pec, RNA in situ) PMID:27703173; (Pharyngula:Prim-25, RNA in situ) PMID:27703173
- htr1b: (Pharyngula:Prim-25, RNA in situ) PMID:27703173; (Hatching:Long-pec, RNA in situ) PMID:27703173
- icn: (Larval:Day 5, RNA in situ) PMID:18275604
- idh1: (Pharyngula:Prim-15, RNA in situ); (Pharyngula:High-pec, RNA in situ); 3 more
- igfbp3: (Larval:Day 5, RNA in situ); (Larval:Protruding-mouth, RNA in situ)
- ihha: (Larval:Protruding-mouth, RNA in situ) PMID:19422819
- im:5911856: (Hatching:Long-pec, RNA in situ); (Pharyngula:High-pec, RNA in situ)
- im:7148882: (Pharyngula:High-pec, RNA in situ); (Pharyngula:Prim-15, RNA in situ); 2 more
- im:7151033: (Hatching:Long-pec, RNA in situ); (Pharyngula:High-pec, RNA in situ)
- im:7159607: (Pharyngula:High-pec, RNA in situ); (Hatching:Long-pec, RNA in situ)
- irf6 (interferon regulatory factor 6): (Hatching:Long-pec, RNA in situ) PMID:15939375; (Larval:Day 5, RNA in situ) PMID:15939375
- irg1l: (Larval:Day 4, RNA in situ) PMID:24852213; (Hatching:Long-pec, RNA in situ) PMID:24852213
- isl1a: (Pharyngula:Prim-5, RNA in situ) PMID:20146251
- kdm7aa: (Hatching:Long-pec, RNA in situ); (Pharyngula:High-pec, RNA in situ)
- kita: (Hatching:Long-pec, RNA in situ); (Pharyngula:High-pec, RNA in situ)
- klf4: (Larval:Day 4, RNA in situ) PMID:21687630; (Hatching:Long-pec, RNA in situ) PMID:21687630; 1 more
- krt4: (Larval:Day 5, RNA in situ); (Larval:Protruding-mouth, RNA in situ); 1 more
- krt99 (keratin 99): (Hatching:Long-pec, RNA in situ); (Pharyngula:Prim-25, RNA in situ); 2 more
- lama5: (Pharyngula:Prim-5, RNA in situ); (Pharyngula:Prim-15, RNA in situ); 5 more
- ldlrap1a: (Pharyngula:Prim-15, RNA in situ); (Pharyngula:High-pec, RNA in situ); 2 more
- leprot: (Hatching:Long-pec, RNA in situ); (Pharyngula:High-pec, RNA in situ)
- lhx6a: (Hatching:Long-pec, RNA in situ) PMID:15355794
- llgl2: (Pharyngula:High-pec, RNA in situ); (Hatching:Long-pec, RNA in situ)
- lsr: (Hatching:Long-pec, RNA in situ) PMID:18654634
- lum: (Pharyngula:High-pec, RNA in situ); (Hatching:Long-pec, RNA in situ)
- ly97.3: (Larval:Protruding-mouth, RNA in situ) PMID:27071517; (Hatching:Long-pec, RNA in situ) PMID:27071517; 2 more
- lyve1b: (Larval:Day 4, RNA in situ) PMID:19287381
- marcksl1a: (Pharyngula:High-pec, RNA in situ); (Hatching:Long-pec, RNA in situ)
- mgat3a: (Pharyngula:High-pec, RNA in situ); (Hatching:Long-pec, RNA in situ)
- mgll: (Pharyngula:Prim-15, RNA in situ); (Pharyngula:Prim-25, RNA in situ)
- mrps11: (Pharyngula:High-pec, RNA in situ); (Hatching:Long-pec, RNA in situ)
- ms4a17a.17 (membrane-spanning 4-domains, subfamily A, member 17A.17): (Larval:Day 4, RNA in situ) PMID:20186339
- muc5.1: (Adult, RNA in situ) PMID:25323747
- muc5.2: (Adult, RNA in situ) PMID:25323747
- mvp: (Pharyngula:High-pec, RNA in situ); (Pharyngula:Prim-15, RNA in situ); 2 more
- mxra8b: (Pharyngula:Prim-25, RNA in situ); (Pharyngula:Prim-15, RNA in situ)
- myo1eb: (Pharyngula:Prim-25, RNA in situ); (Pharyngula:Prim-15, RNA in situ); 2 more
- myo5b: (Hatching:Long-pec, RNA in situ); (Pharyngula:High-pec, RNA in situ)
- nbl1: (Pharyngula:High-pec, RNA in situ); (Hatching:Long-pec, RNA in situ)
- ngfb: (Pharyngula:Prim-15, RNA in situ); (Pharyngula:Prim-25, RNA in situ); 2 more
- nid1a: (Larval:Day 4, RNA in situ) PMID:29169924
- nid2a: (Larval:Protruding-mouth, RNA in situ) PMID:29169924
- nkx2-3: (Hatching:Pec-fin, RNA in situ) PMID:18489000; (Pharyngula:Prim-25, RNA in situ) PMID:21621510
- nkx2.4b: (Larval:Day 4, RNA in situ) PMID:25098637
- notch1a (notch receptor 1a): (Hatching:Pec-fin, RNA in situ) PMID:21791527
- noxo1a (NADPH oxidase organizer 1a): (Pharyngula:Prim-25, RNA in situ); (Pharyngula:Prim-5, RNA in situ); 5 more
- npnta: (Hatching:Long-pec, RNA in situ) PMID:21937601
- nudt9: (Pharyngula:High-pec, RNA in situ); (Hatching:Long-pec, RNA in situ)
- oclna: (Hatching:Long-pec, RNA in situ); (Larval:Day 5, RNA in situ); 1 more
- oclnb: (Pharyngula:Prim-25, RNA in situ); (Hatching:Long-pec, RNA in situ); 2 more
- ogna: (Pharyngula:High-pec, RNA in situ); (Hatching:Long-pec, RNA in situ)
- or109-6: (Larval:Day 6, RNA in situ) PMID:36944644; (Larval:Days 7-13, RNA in situ) PMID:36944644
- or137-9 (odorant receptor, family H, subfamily 137, member 9): (Larval:Day 6, RNA in situ) PMID:36944644
- or30bt1: (Larval:Day 6, RNA in situ) PMID:36944644
- or30bt3: (Larval:Day 6, RNA in situ) PMID:36944644
- or30bu1: (Larval:Day 6, RNA in situ) PMID:36944644; (Larval:Days 7-13, RNA in situ) PMID:36944644
- or30bu2: (Larval:Day 6, RNA in situ) PMID:36944644
- or30bv1: (Larval:Days 7-13, RNA in situ) PMID:36944644; (Larval:Day 6, RNA in situ) PMID:36944644
- or30by3: (Larval:Day 6, RNA in situ) PMID:36944644
- or41a3: (Larval:Day 6, RNA in situ) PMID:36944644
- or42e1: (Larval:Day 6, RNA in situ) PMID:36944644
- or62b3: (Larval:Day 6, RNA in situ) PMID:36944644
- or64b2: (Larval:Day 6, RNA in situ) PMID:36944644
- or64c1: (Larval:Day 6, RNA in situ) PMID:36944644
- or6at1: (Larval:Day 6, RNA in situ) PMID:36944644
- or71at1: (Larval:Day 6, RNA in situ) PMID:36944644
- or80a13: (Larval:Day 6, RNA in situ) PMID:36944644
- or90b2: (Larval:Day 6, RNA in situ) PMID:36944644
- or90j1: (Larval:Day 6, RNA in situ) PMID:36944644; (Larval:Days 7-13, RNA in situ) PMID:36944644
- or92a1: (Larval:Day 6, RNA in situ) PMID:36944644
- or92a2: (Larval:Day 6, RNA in situ) PMID:36944644
- or93a2: (Larval:Day 6, RNA in situ) PMID:36944644
- or93a6 (odorant receptor, family 93, subfamily A, member 6): (Larval:Day 6, RNA in situ) PMID:36944644
- or93a7: (Larval:Day 6, RNA in situ) PMID:36944644; (Larval:Days 7-13, RNA in situ) PMID:36944644
- osbpl7: (Segmentation:26+ somites, RNA in situ); (Segmentation:20-25 somites, RNA in situ); 5 more
- otos: (Larval:Day 4, RNA in situ) PMID:31838648
- otos2: (Larval:Day 4, RNA in situ) PMID:31838648
- ovol1a: (Pharyngula:Prim-15, RNA in situ); (Hatching:Long-pec, RNA in situ); 5 more
- padi2: (Hatching:Long-pec, RNA in situ); (Pharyngula:High-pec, RNA in situ); 2 more
- pah: (Hatching:Long-pec, RNA in situ); (Pharyngula:Prim-15, RNA in situ); 2 more
- pak2a: (Hatching:Long-pec, RNA in situ); (Pharyngula:Prim-5, RNA in situ); 3 more
- pard3ba (par-3 family cell polarity regulator beta a): (Pharyngula:Prim-15, RNA in situ); (Segmentation:26+ somites, RNA in situ); 3 more
- pawr: (Pharyngula:High-pec, RNA in situ); (Hatching:Long-pec, RNA in situ)
- pax9: (Hatching:Long-pec, RNA in situ) PMID:15355794; (Hatching:Long-pec, RNA in situ) PMID:18234725
- pds5b: (Larval:Protruding-mouth, RNA in situ) PMID:19723591; (Larval:Day 5, RNA in situ) PMID:19723591
- pdxdc1: (Pharyngula:Prim-25, RNA in situ); (Pharyngula:Prim-15, RNA in situ); 2 more
- pfn1: (Hatching:Long-pec, RNA in situ); (Pharyngula:High-pec, RNA in situ)
- pgd: (Hatching:Long-pec, RNA in situ); (Pharyngula:High-pec, RNA in situ)
- pitpnaa: (Pharyngula:High-pec, RNA in situ); (Hatching:Long-pec, RNA in situ)
- pitpnc1b: (Pharyngula:High-pec, RNA in situ); (Hatching:Long-pec, RNA in situ)
- pitx2: (Pharyngula:Prim-25, RNA in situ) PMID:15355794
- pkd1a: (Larval:Day 4, RNA in situ) PMID:28271061; (Larval:Day 5, RNA in situ) PMID:28271061
- pkd1b (polycystic kidney disease 1b): (Larval:Day 4, RNA in situ) PMID:28271061; (Larval:Day 5, RNA in situ) PMID:28271061
- pkd1l1: (Larval:Day 4, RNA in situ) PMID:28271061; (Larval:Day 5, RNA in situ) PMID:28271061
- pkd1l2a: (Larval:Day 4, RNA in situ) PMID:28271061; (Larval:Day 5, RNA in situ) PMID:28271061; 1 more
- pkd1l2b: (Larval:Day 4, RNA in situ) PMID:28271061; (Larval:Day 5, RNA in situ) PMID:28271061
- pkd2 (polycystic kidney disease 2): (Larval:Day 5, RNA in situ) PMID:28271061; (Larval:Day 4, RNA in situ) PMID:28271061
- pkd2l1: (Larval:Day 5, RNA in situ) PMID:28271061; (Larval:Day 4, RNA in situ) PMID:28271061
- plcb2: (Adult, RNA in situ) PMID:21452212; (Adult, RNA in situ) PMID:16274966
- plk1: (Pharyngula:High-pec, RNA in situ); (Hatching:Long-pec, RNA in situ)
- ppl: (Pharyngula:High-pec, RNA in situ); (Hatching:Long-pec, RNA in situ); 1 more
- ptch1: (Hatching:Long-pec, RNA in situ); (Hatching:Pec-fin, RNA in situ) PMID:19422819; 1 more
- ptch2: (Hatching:Long-pec, RNA in situ) PMID:21118524
- ptges3a: (Larval:Day 4, RNA in situ) PMID:15576635
- puf60a: (Larval:Day 5, RNA in situ)
- puf60b: (Larval:Day 5, RNA in situ)
- pycard: (Hatching:Long-pec, RNA in situ); (Pharyngula:High-pec, RNA in situ); 2 more
- rab11al: (Pharyngula:High-pec, RNA in situ); (Pharyngula:Prim-15, RNA in situ); 2 more
- rad21a: (Larval:Protruding-mouth, RNA in situ) PMID:19723591; (Larval:Day 5, RNA in situ) PMID:19723591
- rgs4: (Hatching:Long-pec, RNA in situ); (Pharyngula:High-pec, RNA in situ)
- rhpn2: (Pharyngula:Prim-15, RNA in situ); (Hatching:Long-pec, RNA in situ); 2 more
- ripk4: (Pharyngula:Prim-25, RNA in situ); (Pharyngula:Prim-15, RNA in situ); 2 more
- rltgr: (Larval:Days 14-20, RNA in situ) PMID:29044184; (Larval:Days 7-13, RNA in situ) PMID:29044184
- rnf128a: (Pharyngula:Prim-25, RNA in situ); (Pharyngula:Prim-15, RNA in situ); 3 more
- rnf17: (Pharyngula:Prim-25, RNA in situ); (Pharyngula:Prim-15, RNA in situ); 2 more
- rorca: (Hatching:Long-pec, RNA in situ) PMID:17374568
- rspo2: (Hatching:Long-pec, RNA in situ) PMID:25448983
- rspo3: (Hatching:Long-pec, RNA in situ); (Pharyngula:High-pec, RNA in situ)
- runx3: (Larval:Day 4, RNA in situ) PMID:17013873; (Larval:Protruding-mouth, RNA in situ) PMID:17013873
- s100a10b: (Pharyngula:High-pec, RNA in situ); (Hatching:Long-pec, RNA in situ); 1 more
- sb:cb258: (Pharyngula:High-pec, RNA in situ); (Segmentation:26+ somites, RNA in situ); 5 more
- sb:cb429: (Hatching:Long-pec, RNA in situ); (Pharyngula:High-pec, RNA in situ)
- sb:cb62: (Hatching:Long-pec, RNA in situ); (Pharyngula:High-pec, RNA in situ)
- sb:cb653: (Hatching:Long-pec, RNA in situ); (Segmentation:26+ somites, RNA in situ); 5 more
- scinlb (scinderin like b): (Larval:Day 6, RNA in situ) PMID:19681161
- septin12: (Larval:Day 4, RNA in situ) PMID:39672481
- sfrp5: (Hatching:Long-pec, RNA in situ); (Pharyngula:High-pec, RNA in situ)
- sh3gl1a: (Hatching:Long-pec, RNA in situ); (Pharyngula:High-pec, RNA in situ); 1 more
- shha: (Hatching:Long-pec, RNA in situ) PMID:27222589; (Hatching:Long-pec, RNA in situ) PMID:17289013; 3 more
- shox: (Larval:Protruding-mouth, RNA in situ) PMID:25483930
- si:ch211-153b23.5: (Hatching:Long-pec, RNA in situ); (Pharyngula:High-pec, RNA in situ)
- si:ch211-166a6.5: (Pharyngula:High-pec, RNA in situ); (Hatching:Long-pec, RNA in situ)
- si:ch211-217k17.8: (Pharyngula:High-pec, RNA in situ); (Pharyngula:Prim-15, RNA in situ); 2 more
- si:ch211-266c8.2: (Pharyngula:High-pec, RNA in situ); (Hatching:Long-pec, RNA in situ)
- slc13a3: (Larval:Day 5, RNA in situ) PMID:21873665
- slc25a3b: (Larval:Protruding-mouth, RNA in situ)
- slc34a2aas (solute carrier family 34 member 2a antisense): (Pharyngula:Prim-5, RNA in situ) PMID:28542524; (Hatching:Long-pec, RNA in situ) PMID:28542524; 1 more
- slc34a2b: (Larval:Protruding-mouth, RNA in situ) PMID:28542524; (Hatching:Long-pec, RNA in situ) PMID:28542524
- slc4a2b: (Pharyngula:High-pec, RNA in situ); (Hatching:Long-pec, RNA in situ)
- slc5a5: (Adult, RT-PCR) PMID:33002449
- slc6a4a: (Larval:Protruding-mouth, RNA in situ) PMID:18839395
- smc1al: (Larval:Protruding-mouth, RNA in situ) PMID:19723591; (Larval:Day 5, RNA in situ) PMID:19723591
- smc3: (Larval:Protruding-mouth, RNA in situ) PMID:19723591; (Larval:Day 5, RNA in situ) PMID:19723591
- snai1a: (Pharyngula:High-pec, RNA in situ); (Hatching:Long-pec, RNA in situ)
- soul2: (Pharyngula:Prim-25, RNA in situ) PMID:21440679
- sox19b: (Hatching:Long-pec, RNA in situ); (Pharyngula:High-pec, RNA in situ)
- sox2: (Larval:Day 4, RNA in situ) PMID:17823612; (Hatching:Pec-fin, RNA in situ) PMID:21791527; 1 more
- sox9b: (Larval:Day 6, RNA in situ) PMID:20921418
- spint1a: (Pharyngula:High-pec, RNA in situ); (Hatching:Long-pec, RNA in situ); 1 more
- st3gal4: (Larval:Day 5, RNA in situ) PMID:25534026
- stab1: (Larval:Day 4, RNA in situ) PMID:19287381
- stk10: (Pharyngula:High-pec, RNA in situ); (Hatching:Long-pec, RNA in situ)
- tacc3: (Pharyngula:High-pec, RNA in situ); (Hatching:Long-pec, RNA in situ)
- tas1r1: (Adult, RNA in situ) PMID:16274966
- tas1r2.1: (Adult, RNA in situ) PMID:16274966
- tas1r2.2: (Adult, RNA in situ) PMID:16274966
- tas1r3: (Adult, RNA in situ) PMID:16274966
- tas2r200.1: (Adult, RNA in situ) PMID:16274966
- tas2r200.2: (Adult, RNA in situ) PMID:16274966
- tcf7l2: (Larval:Day 6, RNA in situ) PMID:20921418
- tcnbb: (Larval:Day 5, RNA in situ) PMID:30237171
- tfe3a: (Larval:Day 4, RNA in situ) PMID:40577485
- tgfb1a: (Pharyngula:Prim-5, RNA in situ) PMID:28746880
- tgfb1b: (Pharyngula:Prim-5, RNA in situ) PMID:28746880
- tgfb2: (Pharyngula:Prim-5, RNA in situ) PMID:28746880
- tgfb3 (transforming growth factor, beta 3): (Pharyngula:Prim-5, RNA in situ) PMID:28746880
- tgfb5: (Pharyngula:Prim-5, RNA in situ) PMID:28746880
- tjp3: (Hatching:Long-pec, RNA in situ); (Pharyngula:High-pec, RNA in situ)
- tmsb1: (Hatching:Long-pec, RNA in situ); (Larval:Day 5, RNA in situ); 1 more
- tp53: (Larval:Protruding-mouth, RNA in situ) PMID:16322560; (Larval:Day 5, RNA in situ) PMID:16322560; 1 more
- tp63: (Pharyngula:High-pec, RNA in situ); (Hatching:Long-pec, RNA in situ)
- tpst1: (Pharyngula:High-pec, RNA in situ); (Hatching:Long-pec, RNA in situ)
- trpm4a: (Hatching:Long-pec, RNA in situ) PMID:23908157
- trpm5: (Juvenile:Days 45-89, RNA in situ) PMID:17885593; (Larval:Day 5, RNA in situ) PMID:23908157; 2 more
- trpm7: (Pharyngula:Prim-25, RNA in situ); (Pharyngula:Prim-15, RNA in situ)
- unc45a: (Pharyngula:High-pec, RNA in situ) PMID:18462713
- vamp8: (Pharyngula:High-pec, RNA in situ); (Hatching:Long-pec, RNA in situ)
- vgll2a: (Pharyngula:Prim-5, RNA in situ) PMID:21741961
- vgll4a: (Pharyngula:Prim-5, RNA in situ) PMID:29454044
- vgll4b: (Pharyngula:Prim-5, RNA in situ) PMID:29454044; (Hatching:Long-pec, RNA in situ) PMID:29454044
- vgll4l: (Pharyngula:Prim-15, RNA in situ); (Pharyngula:High-pec, RNA in situ); 7 more
- vsig10: (Hatching:Long-pec, RNA in situ); (Pharyngula:High-pec, RNA in situ)
- wu:fb18f06: (Larval:Protruding-mouth, RNA in situ); (Larval:Day 5, RNA in situ); 2 more
- zbtb16a: (Pharyngula:Prim-25, RNA in situ) PMID:26719025
- zgc:109982: (Pharyngula:High-pec, RNA in situ); (Pharyngula:Prim-15, RNA in situ); 2 more
- zgc:111983: (Larval:Day 5, RNA in situ); (Pharyngula:High-pec, RNA in situ); 1 more
- zgc:63569: (Pharyngula:Prim-15, RNA in situ); (Pharyngula:Prim-25, RNA in situ)
- zgc:66484: (Larval:Day 5, RNA in situ)
- zgc:92313: (Pharyngula:High-pec, RNA in situ); (Hatching:Long-pec, RNA in situ)
- zgc:92360: (Pharyngula:High-pec, RNA in situ); (Hatching:Long-pec, RNA in situ) PMID:23559552; 1 more
- zgc:92380: (Hatching:Long-pec, RNA in situ); (Pharyngula:Prim-15, RNA in situ); 2 more

Structure: pharynx
Swollen region of the anterior foregut, posterior to the mouth and anterior to the liver; its walls form the jaws and gills.
Identifier: ZFA:0000056
Parent terms: is a multi-tissue structure; part of digestive system
Child terms with annotated genes: ceratobranchial 5 tooth (46); pharyngeal endoderm (40); pharyngeal pouch (86); internal gill bud (2); pharyngeal epithelium (32); pharyngeal mesoderm (8); pharyngeal arch 3-7 (995)
